microRNA set: regulation of cardiac muscle contraction by calcium ion signaling
Species: Homo sapiens
Database: miEAA, miRPathDB GO Biological process mature

microRNAs (4):
hsa-miR-1-3p, hsa-miR-185-5p, hsa-miR-196b-5p, hsa-miR-206
